# positive regulation of receptor signaling pathway via JAK-STAT

Organism: Danio rerio
Source: Gene Ontology annotations
Aspect: biological process
Evidence codes: IBA biological aspect of ancestor; IMP mutant phenotype

Any process that activates or increases the frequency, rate or extent of the JAK-STAT signaling pathway activity.

Genes annotated directly (4):
- kitb (KIT proto-oncogene, receptor tyrosine kinase b): involved in, IBA
- il7r (interleukin 7 receptor): acts upstream of or within, IMP PMID:28415697 | involved in, IBA
- supt5h (SPT5 homolog, DSIF elongation factor subunit): acts upstream of or within, IMP PMID:27520065
- kita (KIT proto-oncogene, receptor tyrosine kinase a): involved in, IBA

Identifier: GO:0046427
Synonyms: up regulation of JAK-STAT cascade; up-regulation of JAK-STAT cascade; upregulation of JAK-STAT cascade
Parent terms: is a regulation of receptor signaling pathway via JAK-STAT; is a positive regulation of receptor signaling pathway via STAT
Regulates: positively regulates cell surface receptor signaling pathway via JAK-STAT
